positive regulation of appetite
Bos taurus, Gene Ontology annotations

Any process that increases appetite.

Identifier: GO:0032100
Synonyms: up regulation of appetite; up-regulation of appetite; upregulation of appetite
Parent terms: is a positive regulation of response to food; is a regulation of appetite
Aspect: biological process
Evidence codes: IBA biological aspect of ancestor; IEA electronic annotation; ISS sequence or structural similarity

Genes annotated directly (4):
- AGRP (agouti related neuropeptide): involved in, IEA
- GHRL (ghrelin and obestatin prepropeptide): involved in, ISS; IBA
- NPY (neuropeptide Y): involved in, ISS
- OR4M1 (olfactory receptor family 4 subfamily M member 1): involved in, IEA
